Gene set: Protein complex (part 2 of 2)
Species: Homo sapiens
Database: Enrichr library Jensen COMPARTMENTS
Set type: proteins located in a subcellular compartment
Resource: http://compartments.jensenlab.org/

Genes, continued:
KIF19 KIF1A KIF1B KIF1C KIF20A KIF20B KIF21A KIF21B KIF22 KIF23 KIF24 KIF25 KIF26A KIF26B KIF27 KIF2A KIF2B KIF2C KIF3A KIF3B KIF3C KIF4A KIF4B KIF5A KIF5B
KIF5C KIF6 KIF7 KIF9 KIFAP3 KIFC1 KIFC2 KIFC3 KLC1 KLC2 KLC3 KLC4 KLF4 KLHDC7A KLHDC7B KLHDC8A KLHL1 KLHL10 KLHL11 KLHL12 KLHL13 KLHL14 KLHL15 KLHL17 KLHL18
KLHL2 KLHL20 KLHL21 KLHL22 KLHL23 KLHL24 KLHL25 KLHL26 KLHL27 KLHL28 KLHL29 KLHL3 KLHL30 KLHL31 KLHL32 KLHL33 KLHL34 KLHL36 KLHL38 KLHL4 KLHL40 KLHL41 KLHL42 KLHL5 KLHL7
KLHL8 KLHL9 KLK3 KLRC1 KLRC2 KLRD1 KMT2A KMT2C KMT2D KMT2E KNDC1 KNL1 KNSTRN KNTC1 KRIT1 KRT19 KRT8 KRTCAP2 KSR1 KXD1 LAMA1 LAMA3 LAMA5 LAMB1 LAMB2
LAMB3 LAMC1 LAMC2 LAMP2 LAMTOR1 LAMTOR2 LAMTOR3 LAMTOR4 LAMTOR5 LAS1L LAT LBX1 LCP1 LCP2 LDB1 LDB2 LDLR LEF1 LEO1 LEPR LHX1 LHX3 LIFR LIG3 LIG4
LIMD1 LIN37 LIN52 LIN7C LIN9 LMO2 LMO4 LMO7 LOX LOXL4 LPXN LRP1 LRP1B LRP2 LRP4 LRP5 LRP5L LRP6 LRP8 LRRC26 LRRC8A LRRK2 LRWD1 LSM2 LSM3
LSM5 LSM7 LTBP1 LTF LTV1 LUM LY96 LYN MACROH2A1 MACROH2A2 MAD1L1 MAD2L1 MAD2L2 MAEA MAFB MAGED1 MAGEE1 MAGI2 MAGOH MAGOHB MAGT1 MALT1 MAML1 MAP1A MAP1B
MAP2 MAP3K5 MAP3K7 MAP4 MAP7 MAP9 MAPK1 MAPK3 MAPK6 MAPK8IP2 MAPKAP1 MAPT MARCHF6 MARCO MAT2A MAT2B MAU2 MAX MBD2 MBD3 MBIP MBL2 MCCC1 MCCC2 MCL1
MCM10 MCM2 MCM3 MCM4 MCM5 MCM6 MCM7 MCM8 MCM9 MCOLN1 MCRS1 MCU MCUB MDM2 MEAF6 MED1 MED10 MED11 MED12 MED12L MED13 MED13L MED14 MED15 MED16
MED17 MED18 MED19 MED20 MED21 MED22 MED23 MED24 MED25 MED26 MED27 MED28 MED29 MED30 MED31 MED4 MED6 MED7 MED8 MED9 MEF2A MEF2B MEF2C MEFV MEIS1
MEN1 MEP1A METTL1 METTL14 METTL3 MGA MIB2 MICOS13 MICU1 MICU2 MID1 MIDEAS MIER1 MIOS MIS12 MIS18BP1 MITF MKS1 MLH1 MLH3 MLL4 MLLT1 MLLT10 MLLT3 MLST8
MLXIPL MMGT1 MMS19 MNAT1 MOCS1 MOCS2 MORF4L1 MORF4L2 MPHOSPH10 MPHOSPH6 MPHOSPH8 MPP7 MPPH MR1 MRE11 MREG MRGBP MS4A2 MSH2 MSH3 MSH6 MSL1 MSL2 MSL3 MSR1
MT-ATP6 MT-ATP8 MT-CO1 MT-CO2 MT-CO3 MT-CYB MT-ND1 MT-ND2 MT-ND3 MT-ND4 MT-ND4L MT-ND5 MTA2 MTBP MTF2 MTNR1A MTOR MTPN MTTP MUS81 MUSK MVB12A MVB12B MYBBP1A MYBL2
MYBPC1 MYBPC2 MYBPC3 MYBPH MYC MYF5 MYF6 MYH1 MYH10 MYH11 MYH13 MYH14 MYH15 MYH2 MYH3 MYH4 MYH6 MYH7 MYH7B MYH8 MYH9 MYL1 MYL11 MYL12A MYL12B
MYL2 MYL3 MYL4 MYL5 MYL6 MYL6B MYL7 MYL9 MYO10 MYO15A MYO15B MYO16 MYO18A MYO18B MYO19 MYO1A MYO1B MYO1C MYO1D MYO1E MYO1F MYO1G MYO1H MYO3A MYO3B
MYO5A MYO5B MYO5C MYO6 MYO7A MYO7B MYO9A MYO9B MYOD1 MYOG MYOM1 MYOM2 MYRIP MZB1 MZT1 MZT2A MZT2B N4BP2L2 NAA10 NAA11 NAA15 NAA16 NAA20 NAA25 NAA30
NAA35 NAA38 NABP1 NABP2 NACA NAPA NAPB NAPG NASP NAT16 NAT9 NBAS NBN NCALD NCAPD2 NCAPD3 NCAPG NCAPH NCBP1 NCBP2 NCBP2L NCBP3 NCF1 NCF2 NCF4
NCK1 NCKAP1 NCKAP1L NCOA6 NCOR1 NCOR2 NCR1 NDC1 NDC80 NDE1 NDEL1 NDUA7 NDUFA1 NDUFA10 NDUFA11 NDUFA12 NDUFA13 NDUFA2 NDUFA3 NDUFA5 NDUFA6 NDUFA7 NDUFA8 NDUFA9 NDUFAB1
NDUFAF1 NDUFB1 NDUFB10 NDUFB11 NDUFB2 NDUFB3 NDUFB4 NDUFB5 NDUFB6 NDUFB7 NDUFB8 NDUFB9 NDUFC1 NDUFC2 NDUFS1 NDUFS2 NDUFS3 NDUFS4 NDUFS5 NDUFS6 NDUFS7 NDUFS8 NDUFV1 NDUFV2 NDUFV3
NECAP1 NECAP2 NECTIN1 NEDD4 NEK10 NEK2 NELFA NELFB NELFCD NELFE NEO1 NEUROD1 NFATC2 NFATC4 NFKB1 NFKB2 NFKBIA NFRKB NFYA NFYB NFYC NHEJ1 NHLH2 NIN NIPBL
NKX2-1 NKX2-5 NLGN1 NLRC4 NLRP1 NLRP3 NLRP5 NLRP6 NME8 NOC2L NOC4L NOD2 NOL11 NOL6 NONO NOP14 NOS1 NOTCH1 NOTCH2 NOTCH3 NOX1 NOX3 NOX4 NOXA1 NOXO1
NPAP1 NPAS2 NPAS4 NPHS2 NPLOC4 NPNT NPPB NPR1 NPR2 NPRL2 NPRL3 NR0B2 NR1H3 NR3C1 NR3C2 NR4A3 NR5A1 NR5A2 NR6A1 NRBF2 NRF1 NRIP1 NRP1 NRP2 NRXN1
NRXN3 NSFL1C NSL1 NSMCE1 NSMCE2 NSMCE3 NSMCE4A NT5DC3 NTRK1 NTRK2 NTRK3 NUDCD2 NUDT21 NUF2 NUFIP1 NUMA1 NUP107 NUP133 NUP153 NUP155 NUP160 NUP188 NUP205 NUP35 NUP37
NUP43 NUP54 NUP62 NUP62CL NUP85 NUP98 NUTF2 NXF2 NXF2B NXF3 OBSL1 ODAD1 ODF2 OGDH OGDHL OGG1 OGT OLFM2 OLFM3 OLR1 ONECUT3 OOEP ORC1 ORC2 ORC3
ORC4 ORC5 ORC6 ORMDL1 ORMDL2 ORMDL3 OS9 OSGEP OSGEPL1 OSMR OSTC OTOL1 OTULIN OTX2 OXA1L P2RX1 P2RX2 P2RX3 P4HA1 P4HB PAAF1 PAF1 PAFAH1B1 PAGR1 PAK1
PALLD PALS1 PAM16 PAN2 PAN3 PANK1 PANX1 PARD3 PARD6A PARD6B PARD6G PARP1 PASD1 PATJ PAX2 PAXIP1 PAXX PBRM1 PBX1 PBX2 PBX3 PCF11 PCGF1 PCGF2 PCGF3
PCGF5 PCGF6 PCID2 PCM1 PCNA PCSK9 PDE3B PDE4D PDGFRA PDHA1 PDHA2 PDHB PDHX PDIA6 PDK1 PDK2 PDLIM1 PDRG1 PDSS1 PDSS2 PDZD7 PEA15 PELP1 PES1 PEX11A
PEX11B PEX11G PEX12 PEX14 PEX19 PEX2 PEX3 PEX5 PEX5L PFDN1 PFDN2 PFDN4 PFDN5 PFDN6 PFKFB1 PFKL PFKM PGGT1B PGM5 PHB2 PHC1 PHC2 PHC3 PHF10 PHF12
PHF2 PHF20 PHF21A PHF6 PHKA1 PHKA2 PHKB PHKG1 PHKG2 PI4K2A PIAS4 PIGA PIGC PIGH PIGK PIGP PIGQ PIGR PIGS PIGT PIGU PIGV PIGY PIH1D1 PIH1D2
PIK3C2A PIK3C2B PIK3C2G PIK3C3 PIK3CA PIK3CB PIK3CD PIK3CG PIK3R1 PIK3R2 PIK3R3 PIK3R4 PIK3R5 PINX1 PITX1 PITX2 PIWIL1 PIWIL2 PKD1 PKD1L1 PKD2 PKD2L1 PKN1 PKN2 PKNOX1
PLA2R1 PLCB3 PLCG1 PLEKHA2 PLK1 PLN PLRG1 PLXDC1 PLXNA1 PLXNA2 PLXNA3 PLXNA4 PLXNB1 PLXNB2 PLXNB3 PLXNC1 PLXND1 PMF1 PMPCB PMS1 PMS2 PNPT1 POLA1 POLA2 POLB
POLD1 POLD3 POLD4 POLE POLE2 POLE3 POLE4 POLG POLR1A POLR1B POLR1C POLR1D POLR1E POLR1F POLR1G POLR1H POLR2A POLR2B POLR2C POLR2D POLR2E POLR2F POLR2G POLR2H POLR2I
POLR2J POLR2J2 POLR2J3 POLR2K POLR2L POLR2M POLR3A POLR3B POLR3C POLR3D POLR3E POLR3F POLR3G POLR3GL POLR3H POLR3K PORCN POU1F1 POU3F1 POU3F2 POU5F1 PPARG PPARGC1A PPARGC1B PPIB
PPM1E PPM1F PPP1CA PPP1CB PPP1CC PPP1R10 PPP1R11 PPP1R12A PPP1R15A PPP1R15B PPP1R2 PPP1R3B PPP2CA PPP2CB PPP2R1A PPP2R2A PPP2R2B PPP2R2C PPP2R2D PPP2R3A PPP2R3B PPP2R5A PPP2R5B PPP2R5C PPP2R5D
PPP2R5E PPP3CA PPP3CB PPP3R1 PPP4C PPP4R1 PPP4R2 PPP4R3B PPP4R4 PPP5C PRDM16 PRDM4 PRELID1 PRIM1 PRKAA1 PRKAA2 PRKAB1 PRKAB2 PRKACA PRKACB PRKAG1 PRKAG2 PRKAG3 PRKAR1A PRKAR1B
PRKAR2A PRKAR2B PRKCI PRKCZ PRKDC PRKN PRM1 PRM2 PRM3 PRMT5 PROP1 PRPF19 PRPF3 PRPF31 PRPS2 PRPSAP2 PRR5 PRR5L PSEN1 PSEN2 PSENEN PSMA1 PSMA2 PSMA3 PSMA4
PSMA5 PSMA6 PSMA7 PSMA8 PSMB1 PSMB10 PSMB11 PSMB2 PSMB3 PSMB4 PSMB5 PSMB6 PSMB7 PSMB8 PSMB9 PSMC1 PSMC2 PSMC3 PSMC4 PSMC5 PSMC6 PSMD1 PSMD10 PSMD11 PSMD12
PSMD13 PSMD14 PSMD2 PSMD3 PSMD4 PSMD5 PSMD6 PSMD7 PSMD8 PSMD9 PSME1 PSME2 PSME3 PSME4 PSMF1 PSMG2 PTAR1 PTF1A PTGS2 PTH1R PTK2B PTPA PTPN11 PTPN12 PTPN6
PTPRA PTPRB PTPRN2 PURA PURB PVALB PWP2 PXK PXMP2 PXN PYCARD PYDC1 PYM1 PYURF QRSL1 R3HCC1 RAB11A RAB3A RAB3GAP1 RAB3GAP2 RABGAP1 RABGGTA RABGGTB RAC3 RACGAP1
RACK1 RAD1 RAD17 RAD18 RAD21 RAD21L1 RAD23A RAD23B RAD50 RAD51B RAD51C RAD51D RAD52 RAD9A RAD9B RAMAC RAMP1 RAMP2 RAMP3 RAN RANBP2 RANBP9 RANGAP1 RAP1A RAPGEF2
RARG RARS1 RASGRP3 RASSF2 RB1 RB1CC1 RBBP4 RBBP5 RBBP7 RBBP8 RBCK1 RBL1 RBL2 RBM14 RBM17 RBM22 RBM8A RBMX2 RBP4 RBPJ RBPJL RBX1 RCHY1 RCOR1 RCOR2
RCOR3 REC8 RECQL5 REL RELA RELB REPIN1 RERE REST RET REV3L RFC1 RFC2 RFC3 RFC4 RFC5 RFTN1 RFX3 RGP1 RGS11 RGS19 RGS20 RGS4 RGS6 RGS7
RGS9 RHOU RIC1 RICTOR RILP RING1 RINT1 RIOX2 RIPK1 RIPK2 RIPK3 RLIM RMND5A RMND5B RNASEH2A RNASEH2B RNASEH2C RNF11 RNF111 RNF139 RNF14 RNF144A RNF144B RNF168 RNF19A
RNF19B RNF2 RNF20 RNF216 RNF217 RNF222 RNF31 RNF4 RNF40 RNF7 RNF8 RNH1 RNMT RNPS1 ROR1 RP1 RP9 RPA1 RPA2 RPA3 RPA4 RPAP2 RPAP3 RPH3A RPL13A
RPN1 RPN2 RPRD1A RPRD1B RPRD2 RPTOR RRAGA RRAGB RRAGC RRAGD RRM1 RRM2 RRM2B RRP7A RRP8 RSF1 RSPH4A RTCB RTF1 RTRAF RUNX2 RUVBL1 RUVBL2 RXRA RYR1
RYR2 RYR3 S100A1 SACM1L SAE1 SALL2 SALL4 SAMM50 SAP130 SAP18 SAP30 SAP30L SARNP SASH1 SATB2 SCAP SCARA3 SCFD1 SCIN SCLT1 SCML2 SCN10A SCN11A SCN1A SCN1B
SCN2A SCN2B SCN3A SCN3B SCN4A SCN4B SCN5A SCN7A SCN8A SCN9A SCNN1A SCNN1B SCNN1G SCP2 SCRIB SCX SCYL1 SDC1 SDCBP SDF2L1 SDHA SDHB SDHC SDHD SEC13
SEC22A SEC22C SEC23A SEC23B SEC24A SEC24B SEC24C SEC24D SEC31A SEC31B SEC61B SEH1L SEL1L SELENOS SEM1 SEMG1 SENP3 SEPTIN12 SEPTIN2 SEPTIN6 SEPTIN7 SEPTIN9 SERPINA5 SERPINB6 SERPINF2
SESN2 SESN3 SET SETD1A SETD1B SFPQ SFR1 SFTPA1 SFTPA2 SFTPD SGCA SGCB SGCD SGCE SGCG SGCZ SGF29 SGIP1 SGO1 SGO2 SH3GL1 SH3PXD2A SH3PXD2B SHANK1 SHARPIN
SHC1 SHISA6 SHISA7 SHISA8 SHISA9 SHMT2 SHOC2 SHPRH SHROOM1 SHROOM4 SHTN1 SIAH1 SIGLEC15 SIN3A SIN3B SINHCAF SIPA1 SIRT1 SIRT2 SIRT7 SIX1 SKA1 SKA2 SKA3 SKAP1
SKI SKIC2 SKIC3 SKIC8 SKIL SKOR1 SKOR2 SKP1 SKP2 SLC11A2 SLC18A3 SLC22A6 SLC25A5 SLC25A6 SLC26A6 SLC27A5 SLC41A1 SLC51A SLC51B SLC6A3 SLC9A1 SLF1 SLITRK5 SLX1A SLX1B
SLX4 SMAD1 SMAD2 SMAD3 SMAD4 SMAD5 SMAD6 SMAD7 SMAD9 SMARCA1 SMARCA2 SMARCA4 SMARCA5 SMARCB1 SMARCC1 SMARCC2 SMARCD1 SMARCD2 SMARCD3 SMARCE1 SMC1A SMC1B SMC2 SMC3 SMC4
SMC5 SMC6 SMDT1 SMN1 SMN2 SMURF2 SNAI3 SNAP23 SNAP25 SNAP29 SNAP47 SNAPC1 SNAPC4 SNAPIN SNF8 SNRPB SNRPD1 SNRPD2 SNRPD3 SNRPE SNRPF SNRPG SNTA1 SNTB1 SNTB2
SNTG1 SNTG2 SNU13 SNW1 SNX1 SNX17 SNX2 SNX31 SNX4 SNX5 SNX6 SOD1 SOST SOX14 SOX15 SOX17 SOX18 SOX2 SOX4 SOX8 SOX9 SP3 SPAG5 SPATS2L SPC24
SPC25 SPCS1 SPCS2 SPCS3 SPDL1 SPECC1 SPECC1L SPEN SPOP SPOPL SPOUT1 SPTB SPTBN1 SPTLC1 SPTLC2 SPTLC3 SPTSSA SPTSSB SRCAP SREBF1 SREBF2 SRP9 SRPRA SRPRB SS18
SS18L1 SSBP3 SSPN SSR4 SSU72 SSX2IP ST13 STAG3 STAM STAM2 STAP1 STARD9 STAT3 STAU1 STIP1 STK11 STK3 STK38 STK4 STRA13 STRA6 STRAP STRN3 STRN4 STT3A
STT3B STUB1 STX10 STX11 STX12 STX16 STX17 STX18 STX19 STX1A STX1B STX2 STX3 STX4 STX5 STX6 STX7 STX8 STXBP1 STXBP5 STXBP5L STXBP6 SUB1 SUCLG2 SUDS3
SUGT1 SUMO3 SUN1 SUN2 SUN3 SUPT16H SUPT20H SUPT3H SUPT4H1 SUPT5H SUPT6H SUPT7L SUPV3L1 SUV39H1 SUZ12 SVIL SWI5 SWSAP1 SYF2 SYK SYNCRIP SYNE1 SYNE2 SYNE3 SYNE4
SYNJ1 SYNRG SYT1 SYVN1 TAB1 TADA1 TADA2A TADA2B TADA3 TAF1 TAF10 TAF11 TAF12 TAF13 TAF1A TAF1B TAF1C TAF1D TAF1L TAF2 TAF3 TAF4 TAF4B TAF5 TAF5L
TAF6 TAF6L TAF7 TAF7L TAF8 TAF9 TAF9B TAL1 TANK TAOK2 TAP1 TAP2 TAPBP TAS1R2 TAS1R3 TBC1D5 TBL1X TBL1XR1 TBL1Y TBL3 TBP TBPL1 TBX15 TBX2 TCEA1
TCEA2 TCF12 TCF3 TCF4 TCF7 TCF7L1 TCF7L2 TCHP TCIRG1 TCP1 TCTN1 TCTN2 TDRD12 TEAD2 TELO2 TENT2 TERT TES TESPA1 TEX10 TEX14 TF TFAP2D TFAP4 TFDP1
TFDP2 TFDP3 TFPT TFR2 TFRC TGFBR1 TGFBR2 TGFBR3 TGFBRAP1 THBS1 THEMIS THOC1 THOC2 THOC3 THOC5 THOC6 THOC7 THRAP3 TICAM1 TIMM10 TIMM10B TIMM13 TIMM17A TIMM17B TIMM21
TIMM22 TIMM23 TIMM23B TIMM50 TIMM8B TIMM9 TIPIN TLE6 TLR1 TLR2 TLR4 TLR6 TLR7 TM7SF2 TMED10 TMED3 TMED7 TMEM102 TMEM17 TMEM216 TMEM231 TMEM67 TMSB10 TMSB15A TMSB15B
TMSB4X TMSB4Y TNFAIP1 TNFAIP2 TNFRSF1A TNK2 TNNC1 TNNC2 TNNI1 TNNI2 TNNI3 TNNT1 TNNT2 TNNT3 TNP1 TNP2 TNRC18 TOB1 TOLLIP TOMM20 TOMM20L TOMM22 TOMM40 TOMM40L TOMM5
TOMM6 TOMM7 TOMM70 TOP1 TOP2A TOP2B TOPORS TOX4 TP53 TP53BP1 TP53RK TP63 TP73 TPM1 TPM4 TPR TRADD TRAF2 TRAF3 TRAF5 TRAF6 TRAF7 TRAPPC1 TRAPPC10 TRAPPC12
TRAPPC3 TRAPPC3L TRAPPC4 TRAPPC5 TRAPPC6A TRAPPC6B TRAPPC8 TRAT1 TRDN TRERF1 TRIAP1 TRIM28 TRIM32 TRIM54 TRIM59 TRMT112 TRMT6 TRMT61A TRMT61B TRPC1 TRPC4 TRPC4AP TRPC5 TRPS1 TRPV3
TRRAP TSC1 TSC2 TSEN2 TSEN34 TSEN54 TSG101 TSHR TSLIG1 TSLIG2 TSLIG3A TSLIG3B TSLIG3C TSNARE1 TSPAN17 TSPAN32 TTC21A TTC21B TTC8 TTF2 TTI1 TTK TTN TTR TTYH1
TTYH2 TTYH3 TUBB TUBG1 TUBG2 TUBGCP2 TUBGCP3 TUBGCP4 TUBGCP5 TUBGCP6 TUSC3 TXNL1 U2AF1 U2AF1L4 U2AF2 UBA2 UBAP1 UBAP1L UBAP2L UBE2A UBE2B UBE2C UBE2D1 UBE2D2 UBE2E1
UBE2I UBE2J2 UBE2L3 UBE2N UBE2S UBE2U UBE2V1 UBE2V2 UBE3A UBE3C UBE4A UBE4B UBL4A UBQLN1 UBR1 UBR2 UBR3 UBXN1 UBXN7 UCHL5 UFD1 UFL1 UGT1A1 UGT3A1 UHMK1
UIMC1 ULK1 UPF1 UPF2 UPF3B UQCR10 UQCRB UQCRC1 UQCRC2 UQCRFS1 UQCRQ URI1 USF1 USH2A USP10 USP14 USP22 USP28 USP33 USP34 USP47 USP51 UTP18 UTP4 UTP6
UTRN UVRAG VAC14 VAMP1 VAMP2 VAMP3 VAMP4 VAMP5 VAMP7 VAMP8 VBP1 VCAM1 VCL VCP VDAC1 VDAC2 VDAC3 VDR VHL VHLL VIPR1 VLDLR VMA21 VPS16 VPS18
VPS25 VPS26A VPS26B VPS28 VPS29 VPS33A VPS35 VPS36 VPS37A VPS37B VPS37C VPS37D VPS39 VPS41 VPS50 VPS51 VPS52 VPS53 VPS54 VPS72 VPS8 VRK2 VTI1A VTI1B VTN
VWC2 VWC2L WAPL WASF1 WASF2 WASH4P WASH6P WASHC2A WASHC2C WASHC3 WASHC4 WASHC5 WDR1 WDR12 WDR19 WDR24 WDR3 WDR33 WDR35 WDR37 WDR4 WDR43 WDR5 WDR59 WDR75
WDR81 WDR82 WDR93 WFS1 WIPI2 WNT2 WNT3 WNT3A WTAP WTIP WWC1 WWOX WWP1 WWP2 WWTR1 XAB2 XPA XPC XPO1 XPO5 XRCC2 XRCC3 XRCC4 XRCC5 XRCC6
YAP1 YBX1 YEATS2 YEATS4 YKT6 YWHAB YWHAE YWHAQ YY1 ZAP70 ZBTB16 ZC3H12A ZC3H3 ZC3H8 ZDHHC9 ZEB1 ZER1 ZFAND2A ZFHX3 ZFPM1 ZGLP1 ZNF207 ZNF217 ZNF224 ZNF276
ZNF326 ZNF335 ZNF350 ZNF541 ZNF703 ZNF768 ZNHIT1 ZNRF2 ZPBP2 ZPR1 ZRSR2 ZRSR2P1 ZSWIM7 ZW10 ZWILCH ZWINT ZYG11A ZYG11B ZZZ3
